# positive regulation of DNA biosynthetic process

Organism: Mus musculus
Source: miEAA, miRPathDB GO Biological process mature

microRNAs (3):
- mmu-miR-1a-3p
- mmu-miR-206-3p
- mmu-miR-222-3p
